Organism: Mus musculus
Source: RegNetwork

Targets (2):
- Hdac3 (histone deacetylase 3)
- Nkx2-5 (NK2 homeobox 5)

Regulator: Prox1 (prospero homeobox 1)
